habenula
Danio rerio, Alliance of Genome Resources curated wild-type expression

The habenula relays impulses from limbic areas of the telencephalon to an unpaired midbrain nucleus, the interpeduncular nucleus.

Identifier: ZFA:0000213
Synonyms: habenulae; habenular nucleus
Parent terms: is a anatomical entity; is a multi-tissue structure; part of epithalamus
Child terms with annotated genes: dorsal habenular nucleus (64); ventral habenular nucleus (43)
Aspect: zebrafish anatomy

Genes expressed here (164):
- cdh6: (Adult, RNA in situ) PMID:25612302
- mir454a (microRNA 454a): (Larval:Day 5, RNA in situ) PMID:17711588
- or55e1: (Adult, RNA in situ) PMID:36944644; (Larval:Days 7-13, RNA in situ) PMID:36944644
- pcdh19 (protocadherin 19): (Adult, RNA in situ) PMID:25612302
- elfn1b (extracellular leucine rich repeat and fibronectin type III domain containing 1b): (Larval:Day 4, RNA in situ) PMID:19765300; (Larval:Day 5, RNA in situ) PMID:19765300; 1 more
- rtbdn: (Larval:Day 5, RNA in situ)
- spred2b: (Adult, RNA in situ) PMID:27427471
- lrrc38a: (Pharyngula:High-pec, RNA in situ); (Larval:Day 5, RNA in situ); 1 more
- lrfn2a: (Larval:Day 5, RNA in situ)
- cadm1b: (Hatching:Long-pec, RNA in situ) PMID:18095341; (Adult, RNA in situ) PMID:18095341
- dyrk1ab: (Adult, RNA in situ) PMID:34090874; (Larval:Day 5, RNA in situ) PMID:34090874
- id4: (Adult, RNA in situ) PMID:26107416
- mchr1a: (Adult, RNA in situ) PMID:19827161
- ttc39c: (Larval:Day 5, RNA in situ); (Pharyngula:High-pec, RNA in situ); 1 more
- sncgb: (Adult, RNA in situ) PMID:22128150; (Larval:Protruding-mouth, immunohistochemistry) PMID:19235732
- dre-mir-153a: (Larval:Day 5, RNA in situ) PMID:17711588
- cadm4: (Adult, RNA in situ) PMID:18095341; (Hatching:Long-pec, RNA in situ) PMID:18095341
- fign: (Larval:Day 5, RNA in situ)
- otomp: (Hatching:Long-pec, RNA in situ) PMID:25173875
- minar1: (Larval:Day 5, RNA in situ) PMID:30080879; (Larval:Protruding-mouth, RNA in situ) PMID:30080879
- srrm4: (Larval:Protruding-mouth, RNA in situ) PMID:40053833
- mpripa (myosin phosphatase Rho interacting protein a): (Hatching:Long-pec, RNA in situ); (Pharyngula:High-pec, RNA in situ); 1 more
- gars1: (Hatching:Long-pec, RNA in situ) PMID:27008886; (Larval:Protruding-mouth, RNA in situ) PMID:27008886
- kiss1: (Adult, RNA in situ) PMID:21325050; (Adult, RNA in situ) PMID:32470472; 5 more
- cyp21a2: (Adult, RNA in situ) PMID:29486070
- syn1: (Larval:Protruding-mouth, RNA in situ) PMID:25239370
- elavl3: (Hatching:Long-pec, immunohistochemistry) PMID:25212830; (Larval:Protruding-mouth, RNA in situ) PMID:40053833
- fbxo7: (Adult, immunohistochemistry) PMID:23133663
- grm4: (Larval:Day 5, RNA in situ) PMID:23047810
- nptx2a: (Larval:Days 7-13, RNA in situ) PMID:29576475; (Hatching:Long-pec, RNA in situ) PMID:25466900; 2 more
- zmat4a: (Larval:Day 5, RNA in situ); (Hatching:Long-pec, RNA in situ); 1 more
- gria4a: (Larval:Protruding-mouth, RNA in situ) PMID:18224707; (Hatching:Long-pec, RNA in situ) PMID:18224707
- slc17a6b: (Hatching:Long-pec, RNA in situ); (Larval:Day 5, RNA in situ); 1 more
- grm6b (glutamate metabotropic receptor 6b): (Larval:Day 5, RNA in situ) PMID:23047810
- chatb: (Larval:Day 4, RNA in situ) PMID:24327734
- nxph1: (Larval:Protruding-mouth, RNA in situ) PMID:21688347
- rassf2a: (Hatching:Long-pec, RNA in situ); (Pharyngula:High-pec, RNA in situ)
- gpr161b: (Hatching:Long-pec, RNA in situ); (Pharyngula:High-pec, RNA in situ); 1 more
- fstl4: (Adult, RNA in situ) PMID:16193321
- gfap: (Adult, immunohistochemistry) PMID:18300261
- grm7p: (Larval:Protruding-mouth, RNA in situ) PMID:23047810; (Larval:Day 5, RNA in situ) PMID:23047810
- pafah1b1b: (Larval:Protruding-mouth, RNA in situ) PMID:19822223
- syt13: (Larval:Day 5, RNA in situ)
- syn2a: (Larval:Protruding-mouth, RNA in situ) PMID:25239370
- kctd12.2: (Larval:Protruding-mouth, RNA in situ) PMID:29945867; (Larval:Day 4, immunohistochemistry) PMID:17251263; 10 more
- gria4b: (Larval:Protruding-mouth, RNA in situ) PMID:18224707
- tac3a: (Larval:Day 4, RNA in situ) PMID:22689988; (Larval:Day 5, RNA in situ) PMID:22689988; 4 more
- or30by3: (Adult, RNA in situ) PMID:36944644; (Larval:Days 7-13, RNA in situ) PMID:36944644
- rxfp2l (relaxin family peptide receptor 2, like): (Larval:Protruding-mouth, RNA in situ) PMID:26173401; (Larval:Day 5, RNA in situ)
- id3: (Adult, RNA in situ) PMID:26107416
- ldlra: (Adult, RNA in situ) PMID:39551948
- rundc3b: (Larval:Day 5, RNA in situ)
- stxbp1b: (Hatching:Long-pec, RNA in situ) PMID:26963117; (Larval:Protruding-mouth, RNA in situ) PMID:26963117
- trpc1: (Larval:Protruding-mouth, RNA in situ) PMID:24038627; (Larval:Day 5, RNA in situ) PMID:24038627
- tmem17: (Larval:Day 5, RNA in situ)
- flrt2: (Pharyngula:High-pec, RNA in situ); (Hatching:Long-pec, RNA in situ); 1 more
- cyp11a1.2: (Adult, RNA in situ) PMID:29486070
- pink1: (Adult, immunohistochemistry) PMID:20600915
- klf4: (Larval:Protruding-mouth, RNA in situ) PMID:21687630; (Larval:Day 4, RNA in situ) PMID:21687630
- nptx2b: (Adult, RNA in situ) PMID:20920793
- kiss2: (Adult, immunohistochemistry) PMID:21325050
- calb2b: (Larval:Protruding-mouth, immunohistochemistry) PMID:17394162
- prok2: (Adult, RNA in situ) PMID:20102264
- hcrt: (Adult, RNA in situ) PMID:19966231
- ndel1a: (Larval:Protruding-mouth, RNA in situ) PMID:17482883
- slc18a3b: (Hatching:Long-pec, RNA in situ) PMID:32948826; (Larval:Protruding-mouth, RNA in situ) PMID:29945867; 1 more
- grm8b: (Larval:Day 5, RNA in situ) PMID:23047810
- nrip1b: (Larval:Day 5, RNA in situ); (Hatching:Long-pec, RNA in situ); 1 more
- slc17a7a: (Larval:Day 5, RNA in situ) PMID:41097006
- hrh1: (Larval:Day 5, RNA in situ) PMID:37474883; (Larval:Days 7-13, RNA in situ) PMID:37474883
- pmch: (Adult, immunohistochemistry) PMID:19827161
- camk1gb: (Larval:Day 5, RNA in situ) PMID:23284293; (Larval:Day 6, RNA in situ) PMID:23284293
- id2a: (Adult, RNA in situ) PMID:26107416
- drgx: (Larval:Protruding-mouth, RNA in situ) PMID:17045851
- cadm2b: (Hatching:Long-pec, RNA in situ) PMID:18095341; (Adult, RNA in situ) PMID:18095341
- cadps2: (Larval:Day 5, RNA in situ); (Larval:Day 4, RNA in situ) PMID:24184636; 2 more
- grm6a: (Larval:Day 5, RNA in situ) PMID:23047810; (Larval:Day 5, RNA in situ) PMID:22523578; 1 more
- gnao1a: (Larval:Day 5, RNA in situ) PMID:22523578
- opcml: (Larval:Day 5, RNA in situ) PMID:38540422
- syn3: (Larval:Protruding-mouth, RNA in situ) PMID:25239370
- prkcab: (Larval:Protruding-mouth, RNA in situ) PMID:29341136; (Larval:Day 5, RNA in situ) PMID:29341136
- ndrg4: (Larval:Day 5, RNA in situ)
- rtn4r: (Larval:Day 4, RNA in situ) PMID:19041397
- pou4f1: (Larval:Protruding-mouth, RNA in situ) PMID:19363156; (Hatching:Pec-fin, RNA in situ) PMID:17507550; 4 more
- pitpnc1a: (Adult, RNA in situ) PMID:30089250
- kctd12.1: (Pharyngula:Prim-15, RNA in situ) PMID:24498133; (Larval:Day 4, immunohistochemistry) PMID:17251263; 32 more
- pianp: (Larval:Day 4, RNA in situ) PMID:20107084
- dbx1b: (Hatching:Long-pec, RNA in situ) PMID:24184636
- kctd8: (Larval:Day 4, RNA in situ) PMID:16207761; (Larval:Day 4, RNA in situ) PMID:25201686; 3 more
- gng8: (Larval:Day 5, RNA in situ); (Hatching:Long-pec, RNA in situ); 1 more
- cyp11c1: (Adult, RNA in situ) PMID:29486070
- hycc1: (Larval:Day 5, RNA in situ); (Hatching:Long-pec, RNA in situ); 1 more
- gria1a: (Larval:Protruding-mouth, RNA in situ) PMID:18224707
- nes: (Larval:Days 21-29, RNA in situ) PMID:17651502
- rab6bb (RAB6B, member RAS oncogene family b): (Larval:Day 5, RNA in situ)
- cyp17a2: (Adult, RNA in situ) PMID:29486070
- wnt4: (Hatching:Long-pec, RNA in situ) PMID:18060805
- hsd3b2: (Adult, RNA in situ) PMID:29486070
- cadm1a: (Adult, RNA in situ) PMID:18095341; (Hatching:Long-pec, RNA in situ) PMID:18095341
- or30bt1: (Larval:Days 7-13, RNA in situ) PMID:36944644; (Adult, RNA in situ) PMID:36944644
- spon1b: (Adult, RNA in situ) PMID:22768035
- fgfr4: (Hatching:Long-pec, RNA in situ) PMID:23850987
- fdx1b: (Adult, RNA in situ) PMID:29486070
- valopb: (Hatching:Long-pec, RNA in situ) PMID:18036148; (Larval:Day 4, RNA in situ) PMID:18036148; 1 more
- cckb: (Larval:Day 5, RNA in situ) PMID:24573274
- dachc: (Hatching:Long-pec, RNA in situ) PMID:11850192
- cacnb4a: (Larval:Protruding-mouth, RNA in situ) PMID:18682574
- c1ql4b (complement C1q like 4b): (Larval:Days 7-13, RNA in situ) PMID:29576475
- ucp2: (Adult, RNA in situ) PMID:21464954
- kiss1ra: (Adult, RNA in situ) PMID:21325050
- adcyap1a: (Larval:Day 4, RNA in situ) PMID:20107084; (Larval:Day 5, RNA in situ) PMID:29945867
- creb1a: (Adult, immunohistochemistry) PMID:17531969
- gria1b: (Larval:Protruding-mouth, RNA in situ) PMID:18224707
- pcdh17: (Adult, RNA in situ) PMID:25612302
- dyrk1aa: (Larval:Day 5, RNA in situ) PMID:34090874; (Adult, RNA in situ) PMID:34090874
- dre-mir-222: (Adult, RNA in situ) PMID:17711588
- ddb2: (Larval:Day 5, RNA in situ); (Hatching:Long-pec, RNA in situ); 1 more
- ryr3: (Pharyngula:High-pec, RNA in situ); (Larval:Day 5, RNA in situ); 1 more
- cxcr4b: (Larval:Protruding-mouth, RNA in situ) PMID:19363156; (Hatching:Long-pec, RNA in situ) PMID:19363156
- abca5: (Pharyngula:High-pec, RNA in situ); (Hatching:Long-pec, RNA in situ)
- zgc:101731: (Larval:Day 5, RNA in situ); (Hatching:Long-pec, RNA in situ); 1 more
- pcsk9: (Adult, RNA in situ) PMID:39551948
- mc4r: (Adult, RNA in situ) PMID:27156808
- trpc5a: (Larval:Day 5, RNA in situ) PMID:24038627
- or30bv1: (Adult, RNA in situ) PMID:36944644
- ulk2: (Larval:Protruding-mouth, RNA in situ) PMID:21734278; (Hatching:Long-pec, RNA in situ) PMID:21734278; 1 more
- maoa: (Adult, RNA in situ) PMID:16917825
- gria2a: (Larval:Protruding-mouth, RNA in situ) PMID:18224707
- mir219.1: (Larval:Day 5, RNA in situ) PMID:17711588
- or30bt3: (Adult, RNA in situ) PMID:36944644
- rgs8 (regulator of G protein signaling 8): (Hatching:Long-pec, RNA in situ); (Larval:Day 5, RNA in situ); 1 more
- cntn2: (Pharyngula:High-pec, RNA in situ); (Hatching:Long-pec, RNA in situ); 1 more
- cadm2a: (Larval:Day 5, immunohistochemistry) PMID:21456004; (Hatching:Long-pec, RNA in situ) PMID:18095341; 1 more
- sncb: (Hatching:Long-pec, RNA in situ) PMID:29344929
- im:7149347: (Larval:Day 5, RNA in situ); (Pharyngula:High-pec, RNA in situ); 1 more
- lepr: (Adult, RNA in situ) PMID:19941865
- mtbl: (Adult, RNA in situ) PMID:26571427
- fam221a: (Larval:Day 5, RNA in situ)
- fdx1: (Adult, RNA in situ) PMID:29486070
- chata: (Larval:Day 4, RNA in situ) PMID:24327734
- sec61b (SEC61 translocon subunit beta): (Hatching:Long-pec, RNA in situ); (Pharyngula:High-pec, RNA in situ)
- etv1: (Larval:Protruding-mouth, RNA in situ) PMID:16516559; (Larval:Protruding-mouth, RNA in situ) PMID:21937870; 1 more
- nr4a3: (Larval:Protruding-mouth, RNA in situ) PMID:18822380
- or109-6: (Adult, RNA in situ) PMID:36944644
- trpm3: (Larval:Protruding-mouth, RNA in situ) PMID:23908157; (Hatching:Long-pec, RNA in situ) PMID:23908157; 1 more
- cyp19a1b: (Adult, RNA in situ) PMID:15474538
- negr1: (Larval:Day 5, RNA in situ) PMID:38540422
- prkcba: (Larval:Day 5, RNA in situ) PMID:29341136
- nrp1a: (Larval:Day 4, RNA in situ) PMID:17251263; (Larval:Day 4, RNA in situ) PMID:24184636
- grm3: (Larval:Day 5, RNA in situ) PMID:23047810
- slitrk2: (Larval:Protruding-mouth, RNA in situ) PMID:24123428
- prickle1b: (Hatching:Long-pec, RNA in situ); (Pharyngula:High-pec, RNA in situ)
- rxfp3.2b: (Larval:Day 4, RNA in situ) PMID:24147554
- hsd3b1: (Adult, RNA in situ) PMID:29486070
- mt2: (Adult, RNA in situ) PMID:26571427
- cadm3: (Larval:Day 5, immunohistochemistry) PMID:21456004; (Hatching:Long-pec, RNA in situ) PMID:18095341; 1 more
- cyp17a1: (Adult, RNA in situ) PMID:29486070
- cyp11a1.1: (Adult, RNA in situ) PMID:29486070
- or30bu1: (Adult, RNA in situ) PMID:36944644; (Larval:Days 7-13, RNA in situ) PMID:36944644
- ldlrb: (Adult, RNA in situ) PMID:39551948
- spx: (Adult, RNA in situ) PMID:30903017; (Larval:Days 7-13, RNA in situ) PMID:29576475
- axin1: (Larval:Protruding-mouth, RNA in situ) PMID:17678853
- mpripb (myosin phosphatase Rho interacting protein b): (Adult, RNA in situ) PMID:29576475; (Larval:Days 7-13, RNA in situ) PMID:29576475
- robo3 (roundabout, axon guidance receptor, homolog 3 (Drosophila)): (Hatching:Long-pec, RNA in situ); (Larval:Day 5, RNA in situ) PMID:19765300; 2 more

Further genes annotated to more specific terms (59):
- adrb2a (adrenoceptor beta 2, surface a)
- ano2b (anoctamin 2b)
- anos1a (anosmin 1a)
- anos1b (anosmin 1b)
- aoc1 (amine oxidase copper containing 1)
- bpifcl (BPI fold containing family C, like)
- cavin4b (caveolae associated protein 4b)
- cbln2b (cerebellin 2 precursor b)
- cd82a (CD82 molecule a)
- cpne4a (copine 4a)
- daam1a (dishevelled associated activator of morphogenesis 1a)
- fosab (Fos proto-oncogene, AP-1 transcription factor subunit b)
- foxa1 (forkhead box A1)
- foxd7 (forkhead box D7)
- gpr139 (G protein-coupled receptor 139)
- gpr151 (G protein-coupled receptor 151)
- htr1d (5-hydroxytryptamine receptor 1D)
- id2b (inhibitor of DNA binding 2b)
- igf2a (insulin like growth factor 2a)
- lratd2a (LRAT domain containing 2a)
- lrrtm1 (leucine rich repeat transmembrane neuronal 1)
- mbnl3 (muscleblind-like splicing regulator 3)
- mir34a (microRNA 34a)
- mir92b (microRNA 92b)
- opn4xa (opsin 4xa)
- opn6a (opsin 6, group member a)
- opn7b (opsin 7, group member b)
- opn7d (opsin 7, group member d)
- opn8b (opsin 8, group member b)
- opn8c (opsin 8, group member c)
- opn9 (opsin 9)
- pcdh10a (protocadherin 10a)
- pcdh7b (protocadherin 7b)
- pcp4a (Purkinje cell protein 4a)
- pgr (progesterone receptor)
- pnoca (prepronociceptin a)
- pou3f1 (POU class 3 homeobox 1)
- ppp1r1c (protein phosphatase 1, regulatory (inhibitor) subunit 1C)
- prr12b (proline rich 12b)
- pyya (peptide YYa)
- rbfox1 (RNA binding fox-1 homolog 1)
- septin3 (septin 3)
- septin5a (septin 5a)
- septin5b (septin 5b)
- septin8a (septin 8a)
- septin8b (septin 8b)
- slc32a1 (solute carrier family 32 member 1)
- slc5a7a (solute carrier family 5 member 7a)
- slco1c1 (solute carrier organic anion transporter family, member 1C1)
- sst1.1 (somatostatin 1, tandem duplicate 1)
- tac1 (tachykinin precursor 1)
- tacr3l (tachykinin receptor 3-like)
- tafa2
- tubb5 (tubulin, beta 5)
- wls (Wnt ligand secretion mediator)
- wnt11 (wingless-type MMTV integration site family, member 11)
- wnt7aa (wingless-type MMTV integration site family, member 7Aa)
- zbtb18 (zinc finger and BTB domain containing 18)
- zgc:173443 (zgc:173443)
